Prss23
Mus musculus, miEAA, NPInter mature

microRNAs (9):
- mmu-miR-130a-3p
- mmu-miR-130b-3p
- mmu-miR-19a-3p
- mmu-miR-19b-3p
- mmu-miR-301a-3p
- mmu-miR-301b-3p
- mmu-miR-31-3p
- mmu-miR-675-3p
- mmu-miR-721
